Organism: Homo sapiens
Source: Harmonizome dataset GO Molecular Function Annotations
Set type: molecular function
Association: gene-molecular function associations from curated gene annotations
Measurement: association by literature curation

Genes (8):
CYP4A11, CYP4A22, CYP4F8, CYP11B2, CYP4F12, CYP11A1, CYP4F2, CYP11B1

Set: oxidoreductase activity, acting on paired donors, with incorporation or reduction of molecular oxygen, reduced iron-sulfur protein as one donor, and incorporation of one atom of oxygen
Catalysis of an oxidation-reduction (redox) reaction in which hydrogen or electrons are transferred from reduced iron-sulfur protein and one other donor, and one atom of oxygen is incorporated into one donor. (Gene Ontology, GO_0016713)
Link: http://amigo.geneontology.org/amigo/term/GO:0016713
